Organism: Mus musculus
Source: miEAA, NPInter mature

microRNAs (18):
- mmu-miR-342-3p
- mmu-miR-183-5p
- mmu-miR-665-3p
- mmu-miR-3473a
- mmu-miR-196a-5p
- mmu-miR-760-3p
- mmu-miR-539-3p
- mmu-miR-377-3p
- mmu-miR-882
- mmu-miR-423-3p
- mmu-miR-381-3p
- mmu-miR-31-5p
- mmu-miR-384-3p
- mmu-miR-324-5p
- mmu-miR-185-5p
- mmu-miR-7239-3p
- mmu-miR-370-3p
- mmu-miR-544-5p

microRNA set: NONMMUG008141
